Phenotype: decreased respiratory quotient
Species: Rattus norvegicus
Database: Rat Genome Database, Mammalian Phenotype annotations
Description: reduction in the ratio of the volume of carbon dioxide released to oxygen consumed by a body tissue or an organism compared to controls
Identifier: MP:0010379
Synonyms: decreased respiratory exchange ratio; decreased RQ; reduced respiratory exchange ratio; reduced RQ
Parent terms: is a abnormal respiratory quotient

Genes whose perturbation gives this phenotype (1):
- Ghrh (growth hormone releasing hormone): PMID:40474491
